Organism: Homo sapiens
Source: Harmonizome dataset GDSC Cell Line Gene Expression Profiles
Set type: cell line
Association: gene-cell line associations by differential expression of gene across cell lines
Measurement: gene expression by microarray

High expression (287):
CAMK4, CHRNA5, EP400, CHGB, STX2, ALLC, VSNL1, RET, CHRNA3, B3GNT4, COLEC11, SUPT7L, DNAJC13, ZNF235, ZC3H14, SLC35A5, SYNJ2BP, ARMC8, C7, ST8SIA3, ZNF26, KCNAB1, PPP2R5C, CHGA, SENP7,
IER3IP1, ICA1, HSPA12A, CORIN, STMN3, SPTBN4, HS3ST2, PRPSAP1, GABARAPL2, SERINC1, CACNG4, PLN, RGS5, DPP6, ADAMTS9, LRP2BP, GATC, BLZF1, NFU1, RNF14, ZMIZ1, MAPT, FAIM2, SLC2A3P1, GCH1,
ATP1A3, PANK3, CALM2, CARTPT, SLC35G2, INSRR, CACNA2D1, PRKCA, DIABLO, TTC31, SLC30A9, PRMT2, POPDC2, RSRC1, SCG2, PTGER3, PAQR6, WSB2, CNTN1, TMOD1, MOAP1, PKIA, FAM30A, SMUG1, STMN2,
CHODL, NPTX2, SCHIP1, CCDC121, NEK1, RNFT2, KDM4C, RALGAPA1, HAND2-AS1, SCG3, PTPN11, LAMTOR2, DCX, CYB561, RRAGB, RAMP1, PHTF1, AREL1, RND2, SENP5, UNC5C, RIC3, EIF2B1, AKAP5, ARL17A,
FAM20B, PTPRM, ING4, NTRK1, COX17, ZNF268, LOC441204, KCNB1, ZNF225, UBA5, ZNF155, SPAG6, TDRD12, DBP, DZIP3, PNMA1, MYH6, CLDND1, PLPPR4, PARG, PACRG, CAMK2A, HARS2, GEMIN6, COX6A1,
NRXN3, NIPSNAP3B, AURKC, KIAA0232, SNX4, RUNDC3A, GPR176, DBH, SLC18A1, NBEA, COG2, PIK3CA, TMUB2, GPR22, KLF7, HPCAL4, MPP3, ADIPOR1, OAZ2, SHOX2, DIRAS2, POP5, ZSCAN26, ADD3, NRCAM,
FOXN3, MAPK11, DNAJB5, DHRS12, SCN3B, TRIM52, FEV, ROBO4, CLCN5, PDE3A, PCDHB6, GDAP1, ITGB1BP1, FLJ11710, GALT, SLCO1C1, XCL1, FER, ALPK3, SHC2, IL11RA, SEZ6L, FKBP1B, SLIT3, ATP6V1G2,
CHRNB4, ATXN2, BMPR1B, RIMS3, TM2D3, KLHL12, KLHDC3, RAB6B, PTPRO, GNG3, ZNF140, DRD2, GNA13, TIA1, PCDHA9, RORC, MCF2L2, MPP2, RUSC1, STXBP1, SLC6A2, TRIM37, SLC8A2, CEND1, AKT3,
TAS2R10, RNF34, NDRG4, FGF14, RPS6KC1, RNF170, BLTP1, CDC5L, SLC39A9, PIGC, TRIB2, CHFR, POLR2J2, VPS45, ZNF528, ZNF132, MAML3, ZBTB3, KIDINS220, SEMA6A, MVK, HAND1, SLC4A5, CCDC28B, ZNF227,
FBXW11, AGGF1, SERPINA5, RPP14, L3MBTL1, RPH3A, F2, PPM1E, MFN1, MLLT11, SLC25A16, ISCU, RALGPS1, GFRA3, CBLN1, AHSA2P, DLK1, RIMBP2, VPS8, OPRD1, MAP3K12, GRPR, IL7, STXBP5L, CALM1,
CAPN6, ZKSCAN8, NGRN, AGTPBP1, AP3B2, CREB1, HHAT, USP21, MAPRE3, PCBD1, PTPN21, TM2D1, NDUFB5, PPP1R12B, RUFY3, H2AC15, HSPBAP1, PTPRN, RGS4, LOC650293, SHLD2, AGAP2, PAPPA2, E2F6, SNRNP35,
KLKB1, IGF2, B3GALNT1, VASH1, TNNI3K, ATR, SYT11, RHAG, FABP3, ZNF41, ZNF334, ACTR10

Low expression (187):
HOMER1, PLA2G12A, KLHL21, CASP6, TMEM123, MRE11, RPS12, GEMIN4, SPHK1, TNFAIP3, TLE3, KIF1C, PHACTR2, PEX3, SLC39A8, RIOX2, TRIM26, TRIP10, HECA, TOP1, GNL3, PLIN3, ARCN1, ATAD3A, PA2G4,
ITGA10, FXN, YIPF2, PDIA4, HDHD5, TRIM5, NADK, SKAP2, PABPC3, PRPF8, HDDC2, NOTCH2, MICA, AKR7A2, ENO1, RPS6, NOTCH2NLA, OVOL2, CCT6A, TMX1, RRBP1, TEX264, HERC6, RPL22, TRAF3,
RPL32, TPSAB1, TSC22D4, DYRK4, HSD17B12, NFIX, G3BP1, CHCHD7, MYO1F, E2F5, CLUH, LMO4, CDK11B, REXO2, MNX1, USP25, TAX1BP3, ERAL1, LDLR, PYCR3, EDC4, TBC1D9B, PIEZO1, SSR4, RNASET2,
POLD3, EXOSC10, KLF2, RAP2B, RHBDF2, SF3B5, EIF4A1, IFITM3, ABCC4, GADD45B, TRIP6, PSMB1, FAM86C1P, IMPA2, CTSC, SEMA3B, CCDC85B, ELAVL1, RASGRP2, GNB1L, ACAA1, ARID5A, PRKCD, DIAPH1, PODNL1,
PDGFA, WDR43, HYOU1, CD55, PKD2, PABPC1, RCC1, SEC61G, EEF1D, NCOR1, BMP6, ARRB2, VGLL4, AKR1B10, RPL29, TMEM11, DCP1A, FBXW10B, YTHDF1, RGS10, ELOA2, CHD3, SLC5A5, RPS9, VANGL1,
RPL14, NR2E1, EZR, CRP, ADAM21, OASL, SLFN12, SYNCRIP, FAM13A, PRKD1, TRPC3, MAP3K4, CEP250, TCF7L1, SEC24A, TALDO1, CPS1, GPR137B, RPL13, HYMAI, RAI14, FCGR2C, ACTN4, UGT8, PSPH,
IL12RB1, FYCO1, CAPZB, BAP1, PVR, NOTCH1, LANCL2, PCF11, MTDH, GLRA1, IMPDH2, LDHA, BMP2, NBN, SMARCA2, ERCC2, CELSR1, ABCB9, EHD1, RPL23A, SEC13, ARL4A, P4HA1, AGPAT2, CRYBG1,
POLDIP2, ITPKB, RAF1, CYP2B7P, NCAPD2, MTFR1, PDK1, BCAM, IL1B, ZCWPW1, ARHGAP45, RAB13

Set: LAN-6
